Organism: Schizosaccharomyces pombe
Source: PomBase single-locus phenotype annotations

Genes whose perturbation gives this phenotype (13):
- cut14 (condensin complex SMC subunit Smc2): cut14-Y1 (amino_acid_mutation, Not assayed or wild type, transcript expression level) PMID:31615333; cut14-208 (amino_acid_mutation, Not assayed or wild type, transcript expression level) PMID:31615333; cut14+ (wild_type, Knockdown, transcript expression level) PMID:31615333
- dis3 (3'-5' exoribonuclease subunit Dis3): dis3-endo- (amino_acid_mutation, Not assayed or wild type, Chromatin immunoprecipitation experiment) PMID:25240800; dis3-endo- (amino_acid_mutation, Not assayed or wild type, transcript expression level) PMID:25240800
- mtr4 (TRAMP complex ATP-dependent RNA helicase subunit Mtr4): mtr4+ (wild_type, Knockdown, transcript expression level) PMID:25240800
- rep2 (transcriptional activator MBF subunit Rep2): rep2delta (deletion, reporter gene assay) PMID:11389847
- rrp6 (exosome 3'-5' exoribonuclease subunit Rrp6): rrp6delta (deletion, transcript expression level) PMID:24493644
- res1 (MBF transcription factor complex subunit Res1): res1delta (deletion, reporter gene assay) PMID:11389847
- sen1 (helicase Sen1): sen1delta (deletion, Chromatin immunoprecipitation experiment) PMID:27401558
- seb1 (poly(A)site selection protein Seb1): seb1-Ser5mut (amino_acid_mutation, Not assayed or wild type, Chromatin immunoprecipitation experiment) PMID:27401558
- cid14 (TRAMP complex poly(A) polymerase subunit Cid14): cid14delta (deletion, transcript expression level) PMID:25240800
- dbl8 (ATP-dependent RNA helicase Dbl8): dbl8delta (deletion, Chromatin immunoprecipitation experiment) PMID:27401558
- nab3 (poly(A)-binding protein Nab3): nab3delta (deletion, Chromatin immunoprecipitation experiment) PMID:27401558
- cdc10 (DNA-binding transcription factor, MBF transcription factor complex subunit Cdc10): cdc10-129 (amino_acid_mutation, Not assayed or wild type, reporter gene assay) PMID:11389847
- air1 (TRAMP complex zinc knuckle subunit Air1): air1delta (deletion, transcript expression level) PMID:25240800

Further genes annotated to more specific terms (2):
rtf1 rtf2

Phenotype: normal termination of RNA polymerase II transcription
A cellular process phenotype observed in the vegetative growth phase of the life cycle in which the termination of transcription by RNA polymerase II is normal (i.e. indistinguishable from wild type).
Identifier: FYPO:0006279
Synonyms: normal RNA polymerase II transcription termination; normal termination of RNA polymerase II transcription during vegetative growth
Parent terms: is a transcription phenotype during vegetative growth; is a normal metabolic process during vegetative growth; is a nucleic acid metabolism phenotype during vegetative growth
Child terms with annotated genes: normal termination of RNA polymerase II transcription at RTS1 barrier (2)
